Gene list: hoxa6
Organism: Homo sapiens
Source: Harmonizome dataset GeneRIF Biological Term Annotations
Set type: biological term
Association: gene-biological term associations from literature-supported statements describing functions of genes
Measurement: association by literature curation
homeobox A6. In vertebrates, the genes encoding the class of transcription factors called homeobox genes are found in clusters named A, B, C, and D on four separate chromosomes. Expression of these proteins is spatially and temporally regulated during embryonic development. This gene is part of the A cluster on chromosome 7 and encodes a DNA-binding transcription factor which may regulate gene expression, morphogenesis, and differentiation. [provided by RefSeq, Jul 2008] (NCBI Entrez Gene Database, 3203)

Genes (3):
PBX3, HOXA6, HOXA9
